Organism: Homo sapiens
Source: Rat Genome Database disease ontology annotations
Evidence codes: IAGP association of genotype and phenotype

Genes annotated directly (1):
- ADPRS (ADP-ribosylserine hydrolase): IAGP from ClinVar; IAGP from OMIM; IAGP from ClinVar PMID:25741868; 2 more

Disease: stress-induced childhood-onset neurodegeneration with variable ataxia and seizures
A neurodegenerative disease characterized by variable ataxia and seizures, has material basis in homozygous mutation in the ADPRHL2 gene on chromosome 1p34, and has symptom seizures, muscle weakness, giat ataxia, impaired speech, hearing loss, and cerebellar atrophy.
Identifier: DOID:0070352
Synonyms: ADPRHL2-RELATED DISORDER; ADPRS-RELATED CONDITION; CONDSIAS; NEURODEGENERATION, CHILDHOOD-ONSET, STRESS-INDUCED, WITH VARIABLE ATAXIA AND SEIZURES
Parent terms: is a autosomal recessive disease; is a neurodegenerative disease; is a epilepsy; is a Ataxia
